# negative regulation of fibroblast apoptotic process

Organism: Macaca mulatta
Source: Gene Ontology annotations
Aspect: biological process
Evidence codes: IEA electronic annotation; ISS sequence or structural similarity

Any process that stops, prevents or reduces the frequency, rate or extent of fibroblast apoptotic process.

Genes annotated directly (2):
- GAS6 (growth arrest specific 6): involved in, IEA; ISS
- SFRP1 (secreted frizzled related protein 1): involved in, IEA

Identifier: GO:2000270
Parent terms: is a negative regulation of apoptotic process; is a regulation of fibroblast apoptotic process
Regulates: negatively regulates fibroblast apoptotic process
